Malar rash
Homo sapiens, Human Phenotype Ontology gene annotations

An erythematous (red), flat facial rash that affects the skin in the malar area (over the cheekbones) and extends over the bridge of the nose.

Identifier: HP:0025300
Synonyms: Butterfly rash; Cheekbone rash
Parent terms: is a Skin rash

Genes with this phenotype in their diseases (39):
- BANK1 (B cell scaffold protein with ankyrin repeats 1): Systemic lupus erythematosus (ORPHA:536, frequent)
- BLK (BLK proto-oncogene, Src family tyrosine kinase): Systemic lupus erythematosus (ORPHA:536, frequent)
- BLM (BLM RecQ like helicase): Bloom syndrome (OMIM:210900, 5/5)
- C1QB (complement C1q B chain): C1q Deficiency 2 (OMIM:620321, 3/3)
- C4A (complement C4A (Chido/Rodgers blood group)): Systemic lupus erythematosus (ORPHA:536, frequent)
- C4B (complement C4B (Chido/Rodgers blood group)): Systemic lupus erythematosus (ORPHA:536, frequent)
- CASP10 (caspase 10): autoimmune lymphoproliferative syndrome type 2A (OMIM:603909)
- CBS (cystathionine beta-synthase): Homocystinuria due to cystathionine beta-synthase deficiency (ORPHA:394, occasional)
- CDK10 (cyclin dependent kinase 10): Al Kaissi syndrome (OMIM:617694, 3/9)
- CR2 (complement C3d receptor 2): Systemic lupus erythematosus (ORPHA:536, frequent)
- CTLA4 (cytotoxic T-lymphocyte associated protein 4): Systemic lupus erythematosus (ORPHA:536, frequent)
- DNASE1 (deoxyribonuclease 1): systemic lupus erythematosus (OMIM:152700, 44/57); Systemic lupus erythematosus (ORPHA:536, frequent)
- ETS1 (ETS proto-oncogene 1, transcription factor): Systemic lupus erythematosus (ORPHA:536, frequent)
- FCGR2A (Fc gamma receptor IIa): systemic lupus erythematosus (OMIM:152700, 44/57)
- FCGR2B (Fc gamma receptor IIb): systemic lupus erythematosus (OMIM:152700, 44/57); Systemic lupus erythematosus (ORPHA:536, frequent)
- FCGR3B (Fc gamma receptor IIIb): Systemic lupus erythematosus (ORPHA:536, frequent)
- HLA-DRB1 (major histocompatibility complex, class II, DR beta 1): Systemic lupus erythematosus (ORPHA:536, frequent)
- IGHG1 (immunoglobulin heavy constant gamma 1 (G1m marker)): Systemic lupus erythematosus (ORPHA:536, frequent)
- IL10 (interleukin 10): Systemic lupus erythematosus (ORPHA:536, frequent)
- IRAK1 (interleukin 1 receptor associated kinase 1): Pediatric systemic lupus erythematosus (ORPHA:93552, occasional); Systemic lupus erythematosus (ORPHA:536, frequent)
- IRF5 (interferon regulatory factor 5): Systemic lupus erythematosus (ORPHA:536, frequent)
- ITGAM (integrin subunit alpha M): Systemic lupus erythematosus (ORPHA:536, frequent)
- JAZF1 (JAZF zinc finger 1): Systemic lupus erythematosus (ORPHA:536, frequent)
- KIAA0319L (KIAA0319 like): Systemic lupus erythematosus (ORPHA:536, frequent)
- MECP2 (methyl-CpG binding protein 2): Systemic lupus erythematosus (ORPHA:536, frequent)
- PDCD1 (programmed cell death 1): Systemic lupus erythematosus (ORPHA:536, frequent)
- PLD4 (phospholipase D family member 4): Systemic Lupus Erythematosus 18 (OMIM:621369, 1/1)
- PTPN22 (protein tyrosine phosphatase non-receptor type 22): Systemic lupus erythematosus (ORPHA:536, frequent)
- PXK (PX domain containing serine/threonine kinase like): Systemic lupus erythematosus (ORPHA:536, frequent)
- SAT1 (spermidine/spermine N1-acetyltransferase 1): Pediatric systemic lupus erythematosus (ORPHA:93552, occasional)
- SPP1 (secreted phosphoprotein 1): Pediatric systemic lupus erythematosus (ORPHA:93552, occasional); Systemic lupus erythematosus (ORPHA:536, frequent)
- STAT4 (signal transducer and activator of transcription 4): Pediatric systemic lupus erythematosus (ORPHA:93552, occasional); Systemic lupus erythematosus (ORPHA:536, frequent)
- STING1 (stimulator of interferon response cGAMP interactor 1): STING-associated vasculopathy with onset in infancy (OMIM:615934, 3/4)
- TLR7 (toll like receptor 7): systemic lupus erythematosus 17 (OMIM:301080, 1/3); Systemic lupus erythematosus (ORPHA:536, frequent)
- TNFAIP3 (TNF alpha induced protein 3): Systemic lupus erythematosus (ORPHA:536, frequent)
- TNFSF4 (TNF superfamily member 4): Systemic lupus erythematosus (ORPHA:536, frequent)
- TNIP1 (TNFAIP3 interacting protein 1): Systemic lupus erythematosus (ORPHA:536, frequent)
- TREX1 (three prime repair exonuclease 1): systemic lupus erythematosus (OMIM:152700, 44/57); Systemic lupus erythematosus (ORPHA:536, frequent)
- UBE2L3 (ubiquitin conjugating enzyme E2 L3): Systemic lupus erythematosus (ORPHA:536, frequent)

Genes in whose patients this phenotype was looked for and not seen (1):
- TOP3A (DNA topoisomerase III alpha): microcephaly, growth restriction, and increased sister chromatid exchange 2 (OMIM:618097, 0/10)
